GO term: positive regulation of mitochondrial transcription
Species: Rattus norvegicus
Database: Gene Ontology annotations
Description: Any process that activates or increases the frequency, rate or extent of transcription occurring in the mitochondrion.
Identifier: GO:1903109
Synonyms: positive regulation of transcription from mitochondrial promoter; up regulation of mitochondrial transcription; up regulation of transcription from mitochondrial promoter; up-regulation of mitochondrial transcription; up-regulation of transcription from mitochondrial promoter; upregulation of mitochondrial transcription
Parent terms: is a positive regulation of DNA-templated transcription; is a regulation of mitochondrial transcription
Regulates: positively regulates mitochondrial transcription
Aspect: biological process
Evidence codes: IEA electronic annotation; ISO sequence orthology; ISS sequence or structural similarity

Genes annotated directly (3):
- Prkaa1 (protein kinase AMP-activated catalytic subunit alpha 1): involved in, IEA; ISO
- Sirt3 (sirtuin 3): involved in, ISO
- Tefm (transcription elongation factor, mitochondrial): involved in, ISS; IEA; ISO
